Organism: Mus musculus
Source: Gene Ontology annotations
Aspect: molecular function
Evidence codes: IEA electronic annotation

Genes annotated directly (1):
- Gale (galactose-4-epimerase, UDP): enables, IEA

GO term: UDP-N-acetylglucosamine 4-epimerase activity
Catalysis of the reaction: UDP-N-acetyl-D-glucosamine = UDP-N-acetyl-D-galactosamine.
Identifier: GO:0003974
Parent terms: is a racemase and epimerase activity, acting on carbohydrates and derivatives
